# Quinpirole dihydrochloride

Organism: Homo sapiens
Source: DSigDB
Evidence: PubChem bioassay activity

Targets (4):
- HTR2A (5-hydroxytryptamine receptor 2A)
- HTR2B (5-hydroxytryptamine receptor 2B)
- HTR2C (5-hydroxytryptamine receptor 2C)
- THRB (thyroid hormone receptor beta): Potency 35.4813 uM
